Organism: Homo sapiens
Source: Harmonizome dataset CTD Gene-Chemical Interactions
Set type: chemical
Association: gene-chemical associations by manual literature curation
Measurement: association by literature curation

Genes (40):
GABRA6 SLC12A5 NFKB1 TRHR SLC22A2 TAC1 MAPK8 AKR1C3 AKR1C2 RELA GABRA4 GABRB1 FOS MAPK1 ODC1 GABRA5 MAPK14 AKR1C1 TSPO GABRA2 GABRG2 SLC2A1 GRIN2A CYP2C19 CYP3A4
TRH NOS2 GABRA3 CREB1 GABRA1 AKR1C4 MAPK3 CXCL8 TAT ALB SLC22A6 JUN BDNF NR1I2 CNR1

Set: Diazepam
A 1,4-benzodiazepinone that is 1,3-dihydro-2H-1,4-benzodiazepin-2-one substituted by a chloro group at position 7, a methyl group at position 1 and a phenyl group at position 5. (Chemical Entities of Biological Interest Ontology, CHEBI_49575)
Link: http://ctdbase.org/detail.go?type=chem&acc=D003975
